Organism: Homo sapiens
Source: miEAA, GO Annotations indirect mature

microRNAs (139):
hsa-miR-5197-5p, hsa-miR-6850-3p, hsa-miR-148a-3p, hsa-miR-484, hsa-miR-4768-3p, hsa-miR-20b-3p, hsa-miR-371b-5p, hsa-miR-1270, hsa-miR-561-5p, hsa-miR-612, hsa-miR-548aa, hsa-miR-548t-3p, hsa-miR-5586-3p, hsa-miR-183-5p, hsa-miR-4638-5p, hsa-miR-658, hsa-miR-944, hsa-miR-3664-3p, hsa-miR-335-5p, hsa-miR-6516-5p, hsa-miR-939-3p, hsa-miR-6884-5p, hsa-miR-4683, hsa-miR-510-3p, hsa-miR-6830-5p,
hsa-miR-5194, hsa-miR-1324, hsa-miR-2467-5p, hsa-miR-6807-5p, hsa-miR-4778-3p, hsa-miR-940, hsa-miR-548ap-3p, hsa-miR-4316, hsa-miR-6828-5p, hsa-miR-6746-5p, hsa-miR-5189-5p, hsa-miR-5008-5p, hsa-miR-423-5p, hsa-miR-4310, hsa-miR-5690, hsa-miR-6860, hsa-miR-196a-3p, hsa-miR-6783-5p, hsa-miR-1914-3p, hsa-miR-6875-3p, hsa-miR-140-3p, hsa-miR-5699-3p, hsa-miR-1231, hsa-miR-7157-5p, hsa-miR-2114-5p,
hsa-miR-7703, hsa-miR-6808-5p, hsa-miR-372-5p, hsa-miR-873-5p, hsa-miR-548at-3p, hsa-miR-155-5p, hsa-miR-18b-3p, hsa-miR-616-5p, hsa-miR-6834-5p, hsa-miR-6771-5p, hsa-miR-6851-3p, hsa-miR-455-3p, hsa-miR-769-3p, hsa-miR-10b-5p, hsa-miR-4797-5p, hsa-miR-4733-5p, hsa-miR-185-5p, hsa-miR-4793-3p, hsa-miR-6086, hsa-miR-6734-5p, hsa-miR-593-5p, hsa-miR-665, hsa-miR-6893-5p, hsa-miR-6715a-3p, hsa-miR-620,
hsa-miR-759, hsa-miR-3650, hsa-miR-6801-5p, hsa-miR-510-5p, hsa-miR-377-5p, hsa-miR-6738-5p, hsa-miR-8055, hsa-miR-6720-3p, hsa-miR-371a-5p, hsa-miR-7977, hsa-miR-373-5p, hsa-miR-185-3p, hsa-miR-4695-5p, hsa-miR-339-5p, hsa-miR-744-5p, hsa-miR-548as-3p, hsa-miR-6861-5p, hsa-miR-6720-5p, hsa-miR-1180-3p, hsa-miR-4252, hsa-miR-3975, hsa-let-7b-5p, hsa-miR-661, hsa-miR-4426, hsa-miR-3166,
hsa-miR-10a-5p, hsa-miR-4711-3p, hsa-miR-508-5p, hsa-miR-17-3p, hsa-miR-1247-3p, hsa-miR-6793-3p, hsa-miR-6776-3p, hsa-miR-3188, hsa-miR-3914, hsa-miR-4509, hsa-miR-6776-5p, hsa-miR-6499-3p, hsa-miR-4421, hsa-miR-6089, hsa-miR-4433a-3p, hsa-miR-5588-3p, hsa-miR-320a-3p, hsa-miR-1304-5p, hsa-miR-1285-3p, hsa-miR-4647, hsa-miR-4662b, hsa-miR-6512-3p, hsa-miR-3613-3p, hsa-miR-1226-5p, hsa-miR-3622b-5p,
hsa-miR-4302, hsa-miR-6849-3p, hsa-miR-1827, hsa-miR-4668-5p, hsa-miR-4722-5p, hsa-miR-485-5p, hsa-miR-556-5p, hsa-miR-1292-3p, hsa-miR-3184-5p, hsa-miR-766-3p, hsa-miR-3187-5p, hsa-miR-548ay-3p, hsa-miR-27b-5p, hsa-miR-4649-3p

microRNA set: enamel mineralization (GO:0070166)
